MZ in posterior parahippocampal cortex
Homo sapiens, Harmonizome dataset Allen Brain Atlas Prenatal Human Brain Tissue Gene Expression Profiles

Set type: tissue
Association: gene-tissue associations by differential expression of gene across tissues
Measurement: gene expression by microarray

High expression (1633):
ACAP3, ZNF160, SDCCAG8, OR51M1, ELANE, MARK2, DNAJB8, PALM, SMPD5, PRRG2, MYO5A, ZNF296, HDAC10, MAFK, NRIP2, KCNA2, RIPK4, GH1, PHLPP2, PLXND1, OR2T2, ZNRF4, LMX1B, DTNB, ALDH18A1,
GFM2, GFOD2, OR2T27, FBXW10, LINC01278, GAFA3, UBAC1, C11orf42, ZBTB46, BCR, LOC100133091, LOC619427, FUT8-AS1, PRR22, HS6ST3, ZNF507, TBKBP1, NKX2-1, FOXI1, HAP1, LOC644762, SSX9P, DCSTAMP, FOXD4L3, RBL1,
ABCC11, FRG2, MTHFR, SPDEF, DUSP7, OR2H2, TTTY21, PPP1R12B, PRDM9, MNT, TNIP1, SPMIP4, CD8A, ZNF705A, PCDHB16, LOC393078, TTTY15, RIN3, CSNK1D, INTS4P2, VARS2, BCORP1, OR3A2, ANKRD18DP, ZC3H7B,
INTS13, TNFRSF25, MCF2L, FAM226A, DBX1, PSORS1C1, EIF5AL1, IL21, IDO1, DRC12, SLC38A9, LYPD4, OR51Q1, SOAT2, ZNF703, IL36RN, DUSP28, FOXI2, PRICKLE3, LINC00957, GABRR3, GPR137, EZHIP, FBXL8, ADCY5,
MCM3AP, IQCF5, TLX2, PPP1R21, RNASE9, FLJ38379, TTTY22, CCDC122, SPANXN4, TRIM71, FAM217A, LINC00307, HOXC11, CSTL1, HPSE2, SUN3, GK2, HTR3D, AAK1, DEFB107B, AJM1, COLEC10, ANGPT4, PTGIR, LRRC37A16P,
BRDT, FCRL5, GREM1, SFTPB, ACSBG2, FBXL19-AS1, DPEP2, LINC00205, RUFY4, MAGEA12, ITIH1, IFNG, NMUR2, MDN1, MAML3, EIF3A, PODXL, GPAM, LINC00652, SLC35E2B, UBE2DNL, VMO1, SPATA12, MBD5, LOC100287869,
RPS4X, ETV7, GRM6, GAMT, C1orf185, LBH, BSND, MAP1B, FAM167B, PCDHGC5, PDE6G, VENTXP1, ARHGAP23, OR5V1, RXFP3, LINC02909, CEACAM19, ITGA10, FBRS, LY6G6F, KIF18B, ARHGAP27, SYNJ2BP, ICOS, ZFP14,
ARMC12, LINC00474, MS4A2, SYT16, LINC00304, ICOSLG, OR5AC2, AP1M2, LCE2B, NUTM2E, BET1L, LOC100129478, ZNF414, BMAL2, PURA, CYP4F2, CTXN1, UBA5, RGPD1, KDM8, USP29, ACKR4, MUC2, TCF21, MUSK,
DPRX, SBK1, FATE1, CAPNS2, AGXT, CYP4F12, MYLK3, PRR34, KRTAP6-2, CD7, OR5D16, CD1E, B4GALT2, GPR82, GH2, RTP3, VILL, C2CD4B, TEX55, DGCR5, GPSM3, OR4D11, ZDHHC8, SYCP1, CTBP1,
MAP3K11, HAPSTR1, MRGPRE, SPART-AS1, SUPT20HL1, ADGRD1, EPPK1, PPP3R2, DOC2GP, IGHMBP2, CYP11B2, CT47B1, CNBD1, HCCAT5, LINC00997, SH2D1A, LAMB2P1, DLX4, CCDC187, IL25, CPLANE1, CTDP1, OR9G4, TMIGD1, RBP3,
ARHGEF38, FGF4, CYP21A2, ART5, OR10H5, RPL13, HMGB3P22, CCL28, LHFPL5, PRSS57, S100G, PTGER1, KRTAP19-8, C1orf220, PLA2G2E, LOC100128816, TCEANC2, SAMD14, C10orf62, XDH, RAB11FIP5, ANKRD40CL, CD200R1, TEX36-AS1, SIRPB2,
C2CD4C, CHP1, C2CD4A, TNS4, TBX19, ABRA, EBI3, NLRP8, FAM221B, TTBK1, ZPBP2, OR6C65, LOC645752, KCNJ5-AS1, WNT10A, C9, OR4C45, MCCC1, OR13F1, KANK2, KLHDC10, SPPL2B, NCR2, TAS2R8, ARHGAP8,
KLK11, SEPTIN4, FAM180A, PLEKHM3, MAB21L2, KIAA0930, GDNF, LINC00479, CUL7, LINC01000, DENR, PTPN22, HBG2, PRKG2, CCDC85C, LINC00315, HES7, SYCP2, OR5T3, DSPP, GLB1L2, FOXK2, OR10K2, C10orf53, HTR1B,
PHC1, HTR1F, ITGA9, OR4C15, FIBCD1, SIGLEC1, FOXI3, NDST1, FCRL1, PDZRN3, C18orf15, PRSS58, TRIM46, ZNF205, BSPH1, MRGPRG-AS1, ZNF155, FMN1, TERT, LOC100289230, ZNF280B, NRTN, OR5B21, POLRMT, GNRHR2,
OTOA, LEF1-AS1, LOC494141, CAPN11, LOC200726, SLC67A1-AS, ALMS1P1, OPN5, WWC2-AS2, PDE4DIP, CHD2, OR8A1, HIPK2, TMEM250, KRT80, HAPLN2, CDA, NR5A2, FAM167A-AS1, RAB11FIP3, TARS2, VCX3A, PEX6, NEUROG3, CD300LB,
SLC35G5, LOC93622, OR5AP2, KIF3B, RSPRY1, NMRAL1, OR51F1, CGB5, AP1G2, RPL9, OR9G9, SPACA7, ATG2A, CENPBD2P, AKAP1, ZNF527, ZNF446, RHBG, OR7D4, RPL34-DT, PAX5, WNK2, FASTKD2, LINC02915, DHX34,
GPR18, ANKRD23, MYO15B, ERO1B, MSI1, MAST2, KLRK1, SVEP1, PHAF1, PPP1R3C, TMPRSS11F, GRB7, ZNF81, TTTY7, ANO9, MTA1, TRAPPC14, IPO5, TP53TG5, GAK, EMC10, SALL4, KRTAP13-2, FOXB2, PLEKHF2,
HSDL1, SERPINB13, BCAM, ISX, MYO1H, JPH2, SPINK4, OR10G9, LOC100294391, CCDC83, SYNPO2L, ADGRF1, MYPN, OR6K6, C10orf71, C12orf75, DSG1, OR10H3, CLCNKA, LINC00663, TBC1D10B, CHRNA2, RUNX3, OR1C1, CDH26,
KRTAP4-1, USP35, ADH1A, SEC14L5, CDH24, GATA4, LINC00543, IDS, CD93, TNFAIP1, ADGRE2, MMP7, IRAK2, IL2RB, LOC100130071, KIF27, ANKRD17, CACNA1I, LOC284412, MGC45800, WIZ, ZNF628, TLX3, KIF5C, TATDN2,
PCDHGA8, LZTS1, ZC3H4, OR13H1, CLEC10A, IL1R2, GLYR1, CBY2, FBXL4, GAS8-AS1, STARD5, OR6C74, TPRG1, CAGE1, MAGEC3, NPY4R, MARCHF9, RAB22A, OR2A2, LOC401480, SETD6, FBF1, SPANXN5, CRB3, SPATA31F3,
ZNF592, RIMBP2, MMEL1, NPDC1, SPINK7, FOXS1, PRDM7, DCAF8L1, LCN1, RTN4R, OR6K3, MAP2K2, ZNF782, DVL1, IFI44L, USP30-AS1, BMP15, FAM177B, RNF148, NFAM1, TMSB4Y, UBR4, SHANK3, RPGRIP1, DUSP8P1,
KRTAP4-6, GPR45, OR52N5, DOK7, CCR5, S1PR4, DNASE1, FOXP4, GPR132, TPSAB1, DYNC1LI2, CCDC177, ZNF37BP, PIWIL2, VPREB3, MISP, MIB2, FTCD, IQCN, ATXN3L, CYP11B1, SRCAP, KDF1, LAD1, SEPTIN7P2,
SHC3, SHANK1, PHF13, CLEC12A, PRSS54, LMAN1L, PNPLA2, WHR1B, LCA5L, ZNF580, NUTM1, DCN, LYST, AMPD2, CABP2, PRG2, OR56B1, MAP1S, ZNF471, TPRN, KRTAP5-11, CXCL17, YY2, C1QC, FAM120AOS,
ZNF605, OR2G6, AGAP2, NFX1, DMP1, GJA4, OR11H6, MLKL, NPVF, C8orf74, KIAA1958, IL36A, TLX1, CLCN1, IGSF23, KRT25, FUT3, NFKBID, FARP1, RGS5, WDR97, LRRN4CL, LOC284648, CSAG3, LOC284600,
JAKMIP1, ME2, SERPINE1, DRC4, UNC13D, LRRC18, OIP5-AS1, HAO2, NUMBL, CYP2D7, OR5A1, CASKIN1, LOC100130171, ADRB3, VPS35L, AGR3, CXorf65, ITPKC, SPANXN3, ADAMTSL4-AS1, OR10G7, SYK, GNAT2, CSF1, RUBCN,
HIC2, ALX3, RPL13AP20, INSL5, CYP4F11, PI3, AKNAD1, PHETA2, PPP1R9B, SLC46A3, KRT17, RALGAPB, MAG, FAM110B, C19orf67, GPR32, OR4D6, MEIG1, PPM1F, TBC1D26, ARRDC4, TBC1D10C, SAMD1, CASS4, PIK3CG,
IL15RA, PEDS1-UBE2V1, OR4D2, CEMP1, SLC36A3, ACOXL, DYNAP, MED15, SYNM, ZBTB7A, SPRN, R3HDML, SPN, UTF1, SYCP3, SSBP4, EVL, TTC24, FLJ20518, SACK1E, OVCH1, ESRP1, OR5L2, ZNF417, EVA1B,
ZNF358, VWA3A, ESX1, ZNF681, BICRA, NTNG2, RABEP1, LINC02693, NKX1-2, GDF11, LRRC3C, BAHCC1, ZNF669, SPEG, FOXE1, TPSD1, HSF1, KLHL28, LOC100130507, OPTC, RSPO1, TGM5, SOX12, LCE4A, CHIT1,
NLRP14, PSG9, WDR27, ARHGAP18, C16orf78, HECTD4, LCE3A, SI, NEURL1, UPK3B, IRS2, NOA1, C5orf46, TRAK1, PCDHB19P, HDGF, SKOR1, ANKRD12, NXPE1, ACER1, LOC100130856, SLC6A10P, ABCA12, CABP4, ICAM4,
LOC100268168, C1S, C14orf132, ULK1, ZC3H10, LRRC52, ST7-OT3, VENTX, LOC401131, DENND1A, ZNF705D, SLC16A13, ARHGAP27P1, IFITM5, OPRD1, SPNS2, CYP4F8, CAVIN4, ZBTB41, SPMIP9, PPP1R16A, KIR3DL1, OR13C4, CNST, CLEC1B,
AFM, MKNK2, BMP3, ANKRD52, MCRIP1, CENPB, CNR2, LOXHD1, HOXD11, TTN, ATAD3C, DNAH17, GTF2H1, CCDC9B, CT45A1, HGF, YPEL1, CCT6A2P, SPRR1B, LRRC4B, CEBPE, PXDNL, ANKRD30BP2, DCHS2, VASH1,
GAB2, LRRC24, KLHL20, LOC730110, UTP20, ALDH1A2, KRTAP10-7, TTC3, SLC6A20, EXO5, MAP3K14, SPAM1, LY6E, HOXA7, ATP13A5, RAVER2, TEKT4, CBX3P2, APC, C9orf152, CDK20, TAGLN, SPATA32, LOC145783, PMS2P9,
SLC29A2, CLRN3, MAFIP, SPNS3, LOC100288908, CHAD, TWIST1, GPHB5, WASF3, FAM95C, NANOG, ATF5, FOXF1, FOXB1, RNPEPL1, SYNGAP1, ALDH2, RBBP4P1, RPL10, LOC440461, PRR25, TAPBPL, SLC5A5, TAL1, PILRB,
CLDN15, CEP290, ULK2, SETD3, KIAA0408, WFIKKN1, SLC6A6, CENATAC, CLPSL1, TENM4, HLA-DQB2, CBLB, GJB7, IQCJ, LAMP3, C3orf49, LBX2-AS1, TNFRSF10D, IQSEC3, CNTN5, ARSI, KIAA1614, C4BPB, LCE5A, EEF1B2,
EAF1, ZNF101, PLEKHG7, LOC644852, GNAO1, ITIH2, UNKL, GP1BB, DEFB4A, GNGT1, TESPA1, ECE2, ATOSB, RP9P, C1orf116, LOC728637, DND1P1, OR6C76, LOC646050, GGN, SIGLEC5, CLPS, TMEM191B, PASD1, ADAM12,
MBOAT4, RPSA, PRSS42P, C1QTNF4, TMEM125, KPRP, OTOP2, ITGA5, CCDC69, ITGA1, POPDC1, HELT, AXIN1, SFTA1P, MAP4K2, GAREM2, FOXA3, PPP1R3F, CDX4, C1orf87, NPSR1, ZNF843, CATSPERQ, ZKSCAN1, KLK9,
ZNF436-AS1, POTEA, HEPACAM2, ZSWIM1, SERPINB2, ZSCAN21, LOC441268, OR2W5, ZNF761, OPTN, FOXD3, KRTCAP3, ZNF862, SARDH, DAPK1, ZNF165, CSHL1, LOC642943, LINC00917, CIMAP1A, TAAR8, TRABD2B, ADGRA2, ANXA2R, SLC18A2,
CYP3A43, FLJ23867, LHX3, TAF6, MMP28, PACS2, LRPPRC, GCNT4, RASIP1, IL2RG, MEP1A, CYP24A1, KLF2, INE1, P2RY2, CLEC4D, ZNF85, ARFGAP1, CBX5, CD96, TAS2R40, SOX15, BRI3, PLCG1, PCDHGB6,
LRP3, GOLGA3, DNAJC5B, PLEKHG4B, DBT, NYAP2, EIF3M, CHRNG, OR10G4, FCGR2A, GMNC, OGA, GGT3P, MAGEA8, ZNF41, KISS1, ARMS2, PRSS8, LINC00626, SH3RF3, EN1, PRR7, OR8I2, KRTAP20-3, ZNF66,
TNS3, PGBD4, SMOC2, IL17RD, ZNF225, SMPD2, DEFB103B, S100Z, LOC100288893, LOC390760, MME, TMPRSS2, PCDHGA9, LOC643387, ERVMER34-1, GALC, TSSK3, MNX1-AS1, TMEM200A, HSFY1, PCDH8, MOBP, PRR19, PJVK, EHF,
FAT2, WIF1, ZZZ3, CNTFR-AS1, C6, SRMS, CCDC120, TXNL1, MBOAT2, ZNF347, LOC157562, ZNF707, SPATA45, CD70, ZDHHC8BP, TTLL8, RNF152, SCN4B, ALX1, CDRT4, SNX19, HPX, TBX22, PBOV1, FAM120A2P,
DNAH5, SLC9A4, MAMSTR, RPSAP9, SLC14A1, KIR2DL1, NOP58, IFNA16, CD300E, DUSP8, SLIRP-OT1, ALKAL2, CAPN15, ZBTB11, LINGO4, BMS1P12, LYZL1, EIF3L, APOC4, VWA2, SDR16C6P, SEMA4G, KRTAP12-1, NPB, SH2D7,
CAMSAP1, SLC24A1, TMED6, ZNF730, SLED1, OR1F1, LINC00242, GPR151, BTC, CYP4Z2P, KRTAP4-8, FBRSL1, ESR2, EVX1, HCK, SLCO6A1, OR4D10, OR5K4, DOK2, FGF16, DPEP3, CIDEB, ABCB4, LTBP4, HMGA1,
LINC01548, PRM1, GPR152, OR6B3, BICD2, ATXN7L3, MLLT6, ANKRD11, SACK1F, ZNF398, SIGIRR, STXBP2, PTGFR, TPGS1, EIF3H, PLXNB3, TAS2R1, PDHA1, UQCC4, KMT2B, MAP3K10, PPM1H, ZNF606, RPL27A, TMEM120B,
LHFPL6, IL22RA2, TEX46, ACSM2A, MYH6, MRPS7, SLC5A3, ITGA11, ZNF962P, CCR9, PRKACA, CCL17, MS4A8, FCSK, OMP, IRF4, LOC100128174, C9orf153, RUFY2, OR1L4, TEX44, FAM178B, SACK1A, MESTIT1, PLCXD3,
C3P1, NOL6, ZNF727, SLC34A2, FAM187B, IHO1, TEKT4P2, PLPPR2, ECSIT, EOLA1-DT, MMRN2, KRTAP10-10, LENG9, HECTD3, TMUB1, INTS1, IL1R1, RPLP2, NDUFS5P7, TRPA1, MLNR, PGR, COXFA4L2, RNF43, KCNQ4,
CSN3, HIP1R, LINC01116, PCDHB12, TLCD3B, RDH16, PARD6G-AS1, FLJ25758, CRYGN, GHDC, SATB1, B4GALNT4, TBC1D16, IL12B, FOXN3-AS2, RAD21, FRAT2, MAGEB4, FOXD2, STRN, TNRC6C, OR51G1, GIP, ZNF341, DCAF12L1,
C10orf95, STRA6, LRRC31, TPT1-AS1, TMEM207, LHB, EQTN, UBTFL1, CSN1S1, CCDC70, GZMM, LGALS4, DGKZ, MCHR2, RAB39B, DGKQ, LOC407835, CIC, IRF6, RAB9B, JCHAIN, ZNRF2, RPSAP15, GGT1, NAA11,
ZNF676, NEURL1B, FAR2P1, TMEM184A, ZFTA, C14orf93, SIRT6, LINC00342, USP24, CARD18, MIR600HG, ZNF117, PPIG, LINC00670, FAM20A, MTSS2, PSG11, CYP1B1, WBP2NL, GPR6, NR2C2, CDK3, CLASP2, RNF10, FGF8,
PPIL6, ADGB, PROSER2, CYP17A1, ACR, KCNH3, SRRM4, POLE, GDPD3, IPO8, PAK4, RPL7A, NSD1, LOC391322, OR52N2, CTRB2, TLE5, LINC00687, NFKBIB, LOC646938, RCBTB1, B3GNT4, DGKK, MYOD1, PPP2R5E,
LZIC, FHAD1, ADAM2, LINC01249, TMEM88, FHIP1A, ZNF846, CARD10, LOC113230, TNFAIP8, PDE12, MYH4, PTF1A, SIMC1, ELFN2, KCNK5, GNLY, RASAL3, MROH6, SLC6A3, NRAP, DGKD, ZNF141, KLKB1, BAG6,
ZNF91, DBNDD1, SNX15, MGC16025, ZNF736, GAST, CHST13, MPRIP, BIVM, SPATA7, SND1, THBD, LEFTY2, TGFA, NPBWR2, LILRB1, FBXO40, PPL, IFFO2, FUT7, CDPF1, ASPN, ATP10B, TMEM37, MYL6B,
LOC414300, IRF5, HOXA9, SRRM3, KRT71, PLCD3, G6PC2, GSX1, RCVRN, NOS2, C2orf15, RNF126, MUC20, IFT22, ERVW-1, DGAT2L6, ZC3H11D, LOC100132304, H1-9P, ADAMTSL2, SUPT6H, OR2C1, ZNF595, LOC338667, ZNF737,
CYP3A4, ZNF880, ZNF615, TAS2R30, NANOS2, PLA2R1, NORAD, JUP, FAM138F, SIM2, CCK, DBH, IQCF6, UGT2B7, CNGB3, ZNF429, TAS2R39, EHD1, LINC01011, AARS2, TGFB2, ACTL7B, SPAG11B, NRDE2, CFAP161,
KLK7, USP36, PROCA1, CTLA4, OR2D3, BCAR4, POLR2A, NME3, GSK3B, THRA, KRT79, WNK1, FRMD7, DMRTC2, GOLGB1, TRAPPC10, EGFL8, PYDC1, LOC440934, NBEAL2, AMMECR1L, LAMB1, ZCCHC17, SLC5A10, BTRC,
SFMBT2, NDUFAF7, FRMD1, ZNF726, RGS9BP, LINC02880, ZNF608, MAB21L4, FAM204A, PTGES2-DT, PBX2, ZFAND2B, TRIM17, ZNF841, RBCK1, FGG, OR51E1, P2RX2, ZNF714, GRIN2B, LOC554206, HNF4A, GALNTL6, TRIM15, ESM1,
PIGW, GRM2, IL5RA, TSPYL6, FSIP2, OR6N2, HES4, CDK5RAP2, OR2A14, MTIF2, PDE8A, DENND4B, BAAT, ZBTB37, PCDH1, ZNF43, UBL4B, AADAC, TCL1A, CLOCK, NFAT5, TEKT3, CES2, UTRN, XIST,
PGA3, ZNF492, HSPBAP1, GPR15LG, MUC5AC, FASTK, ZNF675, SPTLC3, ZNF56P, PRR23B, KRTAP12-3, DEGS2, PRAME, PIWIL3, CEP164, ADCYAP1R1, EIF5B, ZNF728, SOBP, MRPL40, CRIPTO, LOC90246, LZTR1, OR4A15, TRIM26,
LOX, CASP8, OR5M8, SKI, LSMEM2, NUP50, PRSS22, MICALL2, ZKSCAN8P1, REN, LINC01205, LOC79160, KRT14, FAM53C, PYHIN1, CDK11A, OPRL1, DYSF, ZBTB47, MLX, PLA2G4F, TNFSF13B, WDR13, IGF2, UGT2B28,
KRTAP19-2, TMEM119, PTPN1, FRA10AC1, UCN2, H2AC1, LINC01191, SLC35D1, FOXRED2, SLC25A53, LOC100288367, ZNF813, CATSPERT, DICER1-AS1, SOX17, GJA5, GCKR, PTCD2, TRIM69, XKRY, LOC401805, RNF157, SPTAN1, WDR90, GPR156,
NYAP1, KRT83, WHAMMP3, PHF12, CR2, TAS1R1, ASCL2, AGPAT3, SSC5D, DPP6, RIC8B, RC3H1, DKFZP434A062, ADGRF5P2, SCGB1A1, RAI1, MAZ, UTS2R, LINC00900, IKZF4, JOSD2, BDP1, DMXL1, NPTXR, GGA1,
ARHGAP44, KRTAP5-8, NBPF3, HIPK4, RPS23, TAF10, FCN1, ODAM, LLGL2, IFNAR1, HIC1, LMNTD2, ADRB1, SPANXN2, FOXE3, CFP, CPO, MAFA, GGT2P, GSG1, LIN37, RFPL3S, RHOXF2, CD163, CWC22,
LOC100128288, RNPC3, JAZF1, DORIP1, RFPL1, C9orf43, COX7B2, ZNF208, LPO, PGF, BBLN, PLEKHN1, THNSL1, C1orf210, CELSR3, TBX5, C1QTNF8, ZNF697, PRORSD1P, NXF3, PDCD2, CMTM4, LINC00619, SH2D3A, AKAP9,
HPGD, DCBLD1, CDK16, RAB3IP, ZNF500, NKX2-5, ERVV-1, KRTAP10-1, IL5, ZG16, LRRC63, PRRT2, MYRF-AS1, ARHGAP6, ZNF92, SLC6A13, SOX14, LOC392145, CFL2, NLRP9, SCP2D1, GLRA3, LINC00475, MSL1, ZNF479,
TCF23, GPT, OR5H6, SMG1P1, ZNF829, CRYGD, HERC1, DGAT1, ABCC2, DLX3, ASPRV1, LHFPL7, LAMC2, TMEM63B, TP73, LRRC14, MTSS1, AQP7P1, SMAD2, CCDC42, DCC, SH2B2, RPS6KA2, ASB14, MROH5,
ARHGAP33, CYP3A7, SLC36A2, SBF1, CHST8, SLC39A10, MMP23A, LALBA

Low expression (8):
- C8orf44 (chromosome 8 putative open reading frame 44)
- SLC49A4 (solute carrier family 49 member 4)
- TMEM9B (TMEM9 domain family member B)
- RXYLT1 (ribitol xylosyltransferase 1)
- MRPL35 (mitochondrial ribosomal protein L35)
- TAF12 (TATA-box binding protein associated factor 12)
- MANF (mesencephalic astrocyte derived neurotrophic factor)
- TMEM248 (transmembrane protein 248)
